Phenotype: resistance to chemicals: increased (sodium orthovanadate)
Species: Candida albicans SC5314
Database: Candida Genome Database phenotype annotations
Parent terms: is a resistance to chemicals: increased

Genes whose perturbation gives this phenotype (2):
- MNN9 (mannosyltransferase complex subunit): null, homozygous diploid, classical genetics PMID:10601199
- PMA1 (H(+)-exporting P2-type ATPase): unspecified, unknown ploidy, classical genetics PMID:2149266
